alpha-(1->6)-fucosyltransferase activity
Gallus gallus, Gene Ontology annotations

Catalysis of the transfer of an L-fucosyl group from GDP-beta-L-fucose to an acceptor molecule to form an alpha-(1->6) linkage.

Identifier: GO:0046921
Synonyms: alpha(1,6)-fucosyltransferase activity; alpha-(1,6)-fucosyltransferase activity; alpha-1,6-fucosyltransferase activity
Parent terms: is a fucosyltransferase activity
Child terms with annotated genes: glycoprotein 6-alpha-L-fucosyltransferase activity (1)
Aspect: molecular function
Evidence codes: IBA biological aspect of ancestor

Genes annotated directly (1):
- FUT8 (fucosyltransferase 8): enables, IBA
